# ALKBH3 (alkB homolog 3, alpha-ketoglutarate dependent dioxygenase)

Organism: Homo sapiens
Source: GTRD 20.06
Method: at least one ChIP-seq meta-cluster of the factor in the promoter, -1000 to +100 bp from the transcription start site

Bound genes (472):
DKK1, AURKAIP1, ENSG00000223508, AGO3, DSTYK, DPY19L4, SF3B6, PIH1D2, PDE6D, TM2D1, ZNF195, CCT2, ADPRHL1, MTIF2, LRIG2-DT, PHB2, TMBIM6, DTWD1, EIF1AD, EEFSEC, ENSG00000271040, AP003043.1, GIN1, NEK4, ENSG00000254732,
GSTCD, ENSG00000265342, SMG8, NOP16, MRPS31, BORCS8, ZNF561, CPED1, ALG3, MTHFD2L, EMG1-1, MPHOSPH10, IGHMBP2, ZNF581, VPS13B-DT, TOMM6, ENSG00000274430, CGGBP1, TBC1D19, INO80B-WBP1, DCDC1, NCBP2AS2, LRRC27, NMNAT1, NSL1,
PDCD6IP, ENSG00000245910, AL162171.1, LAS1L, CWC27, CCND1, ENSG00000279140, AC118553.1, MTMR4, ECHDC1, JRK, ALG10, NFKBIL1, IPO4, GLUD1P3, ZNF410, ENSG00000259467, EME2, TRIP4, ENSG00000262633, TUBGCP3, RTEL1-TNFRSF6B, TMEM129, TDP2, ZKSCAN4,
TTC4, STX16-NPEPL1, LRRC37A5P, TACC3, C8orf33, ENSG00000228065, PDCD6, TIGD1, CCNC, SLC35A3, INTS5, ITGB3BP, KDM4A, ZBTB11-AS1, RPL29, SNRPD3, GABPA, VIPAS39, PPIP5K2, BANF1, COPS4, YIPF2, COX16, WDR36, CRYZL1,
MRPL30, WDR31, BMS1P4, NKAPP1, USPL1, DNAJC25-GNG10, ENSG00000259522, KNSTRN, SLC3A2, MTRF1, MRPL16, NUDT5, ZC3HC1, NAA20, VPS26C, ARHGAP1, NKAPD1, IFTAP, MRPS31P5, AQR, ATP6V1G2-DDX39B, MRPL3, PRKAB1-AS1, SUPT7L, VARS2,
ZNF791, ENSG00000261886, ENSG00000064489, CNBD2, KXD1, RNF121, GOLGA3, NQO2, ADAP2, AHSA1, ENSG00000268870, CCAR2, MRM1, TMEM209, MED23, G3BP1, AC112220.2, LOC100652758, VPS51, ZNF443, THAP10, STOML2, TPI1P2, ZCCHC7, WEE2-AS1,
BMS1P4-AGAP5, C17orf75, ZNF414, CSRNP3, UTP3, JMJD4, MTBP, PNPO, SLC33A1, HMGB1, AP001269.4, ZNF579, TUT1, RBM25, GOSR2, JPX, EIF3F, DPM3, BBS1, NKAP, EIF4E2, ENSG00000250299, THEM4, RPS24, ENSG00000262099,
BRF2, MRPL39, EBAG9, TEDC1, H2AC20, PRKG1-AS1, EML2, SNORD25, SREK1IP1, ENSG00000215154, TMA16, TMEM242, ZNF562, DMAP1, UFSP1, LINC02877, FAM168A, NUF2, RNU7-27P, LRIG2, ENPP3, GLI3, UBE3B, ETV4, PSMA6,
AL138966.2, BMS1, TATDN3, SEC13, WDR11, TTC14, ZNF677, ZNF302, TOP3B, DDX1, FUS, ENSG00000248925, EXOSC3, AC010319.3, KLHL20, MITD1, UGP2, YBEY, VPS13B, ZNF408, ATP6V1G2, CALM1, TIAL1, TNPO3, ZNF35,
SAR1B, TMEM41A, SNAP47, CCNT2, FBXW8, STX18-AS1, SRSF5, MIR5188, ENSG00000235354, PDCD2, ZNF490, MRPL13, HIF1A, EDC4, MIR320A, PRKCI, SEPTIN8, SCAND1, ABHD10, RANBP2, IPPK, MRPL21, CDK5RAP1, PCYT1A, FAM227B,
COA6-AS1, FEM1B, EFCAB7, RRP15, NR1H2, TXN2, AAR2, NRP1, PPM1D, VPS45, TTC14-DT, SSBP1, ECE2, CTR9, DCAF4, SNHG1, INTS6-AS1, XNDC1N, USP30, ZNF580, ENSG00000267001, WDR83, SLX9, STX16, USP39,
ENSG00000248515, POLR3D, GCC2, LZIC, KCTD10, INTS6, RUVBL1, TACO1, RAP2C-AS1, C10orf88, SMG7-AS1, DCAF10, DNAJC2, ZNF213-AS1, NDUFS7, SLC27A5, RBBP5, VWA8, EXD2, ZMPSTE24, MLEC, PDCD10, ATP5PF, MTMR9, TMEM69,
TDG, TOR1AIP1, FRA10AC1, H2BC21, KRTAP1-4, TVP23B, UQCC1, MPPE1, RAP2C, AP001412.1, MRPS34, SEC22B, SEC11A, RPL10, MBL1P, TMEM128, EIF5B, C2CD2L, VWA8-AS1, GTF3C5, OR4C14P, COPS7B, AC004908.2, ENSG00000259943, PSMD6,
COPA, AGK-DT, UQCC6, RPS18, SLC44A1, LOC105372480, ITSN1, WDR11-DT, HNRNPH3, STARD3, GRB2, JAK1, AC010336.1, YJU2, SNORD26, RPS27, GFM2, ZNF205, MROH8, PHKA2, ZNF561-AS1, C8orf76, MRPL44, INO80B, PTPN21,
FBXL7, DHX33, ANKRD40, PRKAB1, NQO2-AS1, AC012313.9, DNAJC25, PRDX1, RNF6, FAM151B-DT, PER1, TXNDC9, PLEKHM3, OSGEPL1, AL353708.3, MED18, FAM228B, GUCD1, CDC16, ZNF569, LRRC49, MCM3AP, MRPS18C, TEFM, SLC39A3,
PSCA, PLEKHA3, SLC4A1AP, SENP1, TMEM101, ZNF461, ENSG00000276784, RGS5, DPAGT1, PSMC2, SELENOH, EMG1, HSPBP1, AGK, NDUFC2-KCTD14, PSTK, ZNF596, P4HA1, RPS7, ZBTB45, NCBP2, RMP24, ZNF165, PCLAF, STMN3,
YAP1, ENSG00000258957, WDR83OS, COA6, C6orf89, RTTN, SF3A3, REXO4, VPS25, ENSG00000255508, ZNF646, ENSG00000151611, HELQ, CDKL3, SNORD27, CDC123, CSTPP1, GALK2, RFXANK, DNAJC24, NSA2, NDUFA12, ZNF391, AP3S2, ENSG00000269590,
CSTF2T, SERPINI1, C3orf38, ZSCAN9, DRG2, TARS2, NME1-NME2, GPBP1L1, DCP1A, STX18, METTL15, UBC, RAB18, RTEL1, NCSTN, NDUFC2, RBM28, LOC127814295, MVB12A, ZNF668, AC008572.1, INTS12, LTN1, ENSG00000224043, PFKM,
ACOT13, SMG7, ZNF570, ENSG00000234494, COPS2, SNRPB, SRP19, POLR2G, MIR3913-1, ENSG00000272869, LINC01547, NME1, TIMM29, MNAT1, SBDSP1, ZBTB11, MAP2K7, GTF2H4, VPS52, MCEE, CHCHD2, MRPL58
